Organism: Drosophila melanogaster
Source: Alliance of Genome Resources curated wild-type expression

Genes expressed here (1):
- Cyp6w1 (Cytochrome P450 6w1): (third instar larval stage, RNA in situ) PMID:19289821

Structure: embryonic initial segment of Malpighian tubule
Distal segment of the embryonic Malpighian tubule.
Identifier: FBbt:00005638
Parent terms: is a embryonic Malpighian tubule segment; is a initial segment of Malpighian tubule
